Organism: Homo sapiens
Source: Harmonizome dataset HuGE Navigator Gene-Phenotype Associations
Set type: phenotype
Association: gene-phenotype associations by automated GWAS curation
Measurement: genetic association by text-mining

Genes (144):
ABCB1 ABCC2 ABO ADM AKT1 ALCAM ALDH3A1 AR ATM AURKA BARD1 BRAF BRCA1 BRCA2 BUB1 BUB1B CAT CD1A CD24 CD44 CDH1 CDKN1B CDKN2A CHEK2 CLOCK
COMT CTNNB1 CXCL8 CXCR2 CXCR4 CYP17A1 CYP19A1 CYP1A1 CYP1B1 CYP2B6 CYP2C19 CYP2C8 CYP2C9 CYP2D6 CYP2E1 CYP3A4 CYP3A5 DNMT1 EGF EGFR EPCAM ERBB2 ERCC2 ESR1 ESR2
F5 FGFR2 FLT4 FOXC2 FUT2 FUT3 GPX1 GPX4 GSR GSTA1 GSTM1 GSTP1 GSTT1 HLA-A HLA-DQB1 HLA-DRB1 HLA-G HRAS HSD17B1 IGFBP2 IGFBP5 IQGAP1 ITGAL ITGB3 JAK2
KDR KIT KRAS LEPR LSP1 LTA LYVE1 MAD2L1 MAP3K1 MDM2 MMP1 MMP2 MMP9 MTHFR MTRR MUTYH MYD88 NAT2 NBN NQO1 OGG1 PALB2 PER2 PGR PIK3CA
PLAUR PPP2R2B PRKAG2 PROX1 PTCH1 PTEN PTGS2 PTTG1 RAD51 RAD51B RORC RXRA SERPINE1 SETBP1 SLC22A16 SOD1 SOD2 SOX18 STS SULT1A1 SULT1E1 SYK TCF7L2 TGFB1 TGFBR1
TNF TOX3 TP53 TRIP12 TTK TXN TXN2 TXNRD1 TXNRD2 TYMS UGT1A1 VDR VEGFA VEGFC VEGFD WRN XRCC1 XRCC2 XRCC3

Gene list: Carcinoma, Ductal, Breast
